Organism: Homo sapiens
Source: Harmonizome dataset PFOCR Pathway Figure Associations 2024
Set type: pathway
Association: protein-pathway associations extracted from figures in published literature
Measurement: association by literature curation

Genes (9):
CD14, HMGB1, IRAK4, IRF3, LBP, MYD88, RAC1, TIRAP, TLR4

Set: PMC3148248__F5
TIRAP, an Adaptor Protein for TLR2/4, Transduces a Signal from RAGE Phosphorylated upon Ligand Binding (Pathway Figure Optical Character Recognition, )
Study: PMC3148248
Link: https://pfocr.wikipathways.org/figures/PMC3148248__F5.html
